microRNA set: AADN04012084.1
Species: Gallus gallus
Database: miEAA, miRBase Chromosomes precursor

microRNAs (1):
gga-mir-12266-2
